replication fork arrest at mating type locus
Schizosaccharomyces pombe, Gene Ontology annotations

A process that impedes the progress of the DNA replication fork at natural replication fork pausing sites within the mating type locus.

Identifier: GO:0011000
Parent terms: is a replication fork arrest
Aspect: biological process
Evidence codes: IDA direct assay; IMP mutant phenotype

Genes annotated directly (4):
- swi3 (replication fork protection complex subunit Swi3): involved in, IDA PMID:11030618
- mrc1 (claspin): involved in, IMP PMID:26201080
- lsd1 (histone demethylase SWIRM1): involved in, IMP PMID:23260662
- swi1 (replication fork protection complex subunit Swi1): involved in, IDA PMID:11030618

Shown not to apply (1):
- top1 (DNA topoisomerase I): involved in, IDA PMID:11030618
